UBE2C
Homo sapiens, miEAA, NPInter mature

microRNAs (15):
- hsa-miR-103a-2-5p
- hsa-miR-107
- hsa-miR-193b-3p
- hsa-miR-3155a
- hsa-miR-3170
- hsa-miR-3180-3p
- hsa-miR-320a-3p
- hsa-miR-320b
- hsa-miR-320c
- hsa-miR-320d
- hsa-miR-495-3p
- hsa-miR-520a-3p
- hsa-miR-525-3p
- hsa-miR-548t-5p
- hsa-miR-615-3p
